lateral pseudopodium retraction
Dictyostelium discoideum, Gene Ontology annotations

The myosin-based contraction and retraction of a lateral pseudopodium.

Identifier: GO:0120320
Parent terms: is a pseudopodium retraction
Aspect: biological process
Evidence codes: IGI genetic interaction; IMP mutant phenotype; TAS traceable author statement

Genes annotated directly (9):
- myoB (class I myosin): acts upstream of or within, IMP PMID:12953059
- corB (WD-40 repeat-containing protein): acts upstream of or within, IMP PMID:20071332
- sglA (S1P lyase): acts upstream of or within, IMP PMID:15476260
- regA (cAMP phosphodiesterase): acts upstream of or within, IMP (part of chemotaxis to cAMP) PMID:10930471; IMP PMID:15752425
- sgcA (guanylyl cyclase): acts upstream of or within, TAS PMID:14710184; IGI with gcA PMID:18073238
- gcA (guanylyl cyclase): acts upstream of or within, TAS PMID:14710184; IGI with sgcA PMID:18073238
- rasC (Ras GTPase): acts upstream of or within, IMP PMID:15878331
- myoA (class I myosin): acts upstream of or within, IMP PMID:8382977
- myoF (class I myosin): involved in, IMP PMID:12953059
